Organism: Homo sapiens
Source: Harmonizome dataset DISEASES Curated Gene-Disease Association Evidence Scores
Set type: disease
Association: gene-disease associations by integrating evidence from manual literature curation
Measurement: association by literature curation

Genes (21):
ARL6 BBS1 BBS10 BBS12 BBS2 BBS4 BBS5 BBS7 BBS9 CCDC28B CEP290 IFT27 KIF7 LZTFL1 MKKS MKS1 TMEM67 TRIM32 TTC21B TTC8 WDPCP

Set: bardet-biedl syndrome
An autosomal recessive disease that results from mutations in multiple BBS genes affecting cellular cilia structure or function (ciliopathy) resulting in variable presentation and characterized principally by obesity, retinitis pigmentosa,vision loss, polydactyly, mental retardation, hypogonadism, and renal failure in some cases. (Human Disease Ontology, DOID_1935)
